# tryptophanyl-tRNA aminoacylation

Organism: Caenorhabditis elegans
Source: Gene Ontology annotations
Aspect: biological process
Evidence codes: IBA biological aspect of ancestor; IEA electronic annotation

The process of coupling tryptophan to tryptophanyl-tRNA, catalyzed by tryptophanyl-tRNA synthetase. The tryptophanyl-tRNA synthetase is a class-I synthetase. The activated amino acid is transferred to the 2'-OH group of a tryptophan-accetping tRNA. The 2'-O-aminoacyl-tRNA will ultimately migrate to the 3' position via transesterification.

Genes annotated directly (2):
- wars-1 (Tryptophan--tRNA ligase, cytoplasmic): involved in, IEA; IBA
- prx-10 (Peroxisome biogenesis factor 10;Tryptophan--tRNA ligase, mitochondrial): involved in, IEA

Identifier: GO:0006436
Parent terms: is a tRNA aminoacylation for protein translation
Child terms with annotated genes: mitochondrial tryptophanyl-tRNA aminoacylation (1)
